Curated Gene Ontology annotations of one organism
Evidence codes: ISS sequence or structural similarity

extracellular region (cellular component, GO:0005576)
- gnrh3 (Progonadoliberin-3): located in, ISS

Organism: Porichthys notatus
